# SMAD3 (SMAD family member 3)

Organism: Homo sapiens
Source: ChEA3 tissue library, osteoblast
Content: genes co-expressed with the factor in samples of this tissue

Co-expressed genes (300):
AHRR, PROSER1, UBP1, GANAB, MORC2, UBAP2L, RPN2, RERE, TOP2B, SMAP2, RPRD2, CCNYL1, MAGED1, SLC25A44, TULP3, CHAMP1, ENG, SPEN, AGPAT3, ANK1, COPB2, CBLL1, FAM234A, PRRC1, SEC23IP,
TXNDC5, R3HDM1, TRAK1, FAM120A, ARHGAP35, CARM1, MAMLD1, MAGEE1, PRAF2, SEPTIN9, POFUT1, PTP4A2, EXT1, CCDC92, SEC16A, ARHGAP1, ARHGAP17, RP11-335G20.7, HNRNPA1P49, SPOCD1, OR7E22P, ARCN1, GPR75, KRTAP1-5, ODF2,
SELENON, OSBP, TECRP1, PCDHGB5, PTPN18, BMERB1, PRR16, RBBP6, RTL8B, PCDHGC3, ANXA11, SRPRA, RAB7B, ATP2A2, CYTIP, SCARA3, C11orf24, UGDH, TJP2, SEC24D, GBF1, MAPK1IP1L, GLYR1, CNTF, AMOTL1,
MBD2, DDAH1, NUDT11, SH3BGRL3, FOXJ2, GALNT2, GLIPR1, TPM4, EIF4G1, MTCO2P27, CALM2P2, ZNF275, STIM2, DNAH10OS, YY1AP1, BACE1, GORASP2, ATP6V1B1, RCN3, ZNF318, PLOD3, HSP90B1, YTHDF1, RP11-85G20.2, LRRC66,
ZNF398, SCAF4, LRRC71, PHF8, POLR3B, APMAP, PRDM16, BET1L, TMEM214, MSL3, CTNND1, NOMO1, DROSHA, UGGT1, RALGPS2, CDC42EP3, PAICSP1, NPIPB11, AADAT, PPRC1, ANKRD17, SOCS5, TMEM131L, NRBP1, UBQLN2,
FCRLB, NCOA6, PCDHGA11, SEC24B, NAGA, RGPD3, TAF4, PIAS3, DYNLT5, CCT6P2, SERPINH1, ZDHHC7, ELOA, SETD5, COG7, NFATC1, PDXDC1, CKAP4, GDF5, PIGS, CCNK, AP3B1, RARG, FARP2, FAM193A,
ATXN2, ANXA10, NFIC, WASF2, NCOR1, RRBP1, TSLIG3A, LIX1L, PRRC2C, CACNA2D1, QSER1, GSTM4, CTC-436P18.5, NIN, GHRL, AC111155.1, WIZ, PDIA6, RP11-80I15.1, ELF4, SETD1B, HVCN1, PITRM1, TMEM43, AL138706.1,
FIP1L1, GALNT5, CAB39, SYNJ2, AP1G1, KRT23, CFAP184, BIVM-ERCC5, PMS2P10, RARB, LPCAT4, SCFD2, SRP9P1, PLA2G4A, NIPBL, MED1, GSPT2, NHS, MOB3A, NHSL2, LRRC73, TYW1, KRT19, SMPD1, PRKACA,
RGP1, PMM2, CLINT1, TCF7, SCN3A, CD99L2, GATAD2B, RNPEP, HNRNPUL2-BSCL2, GNG12, DAGLA, TNRC6A, AKAP12, BAHCC1, CUL4B, KCNK2, ZNF609, SHROOM2, CCDC6, UBQLN4P1, MAGEH1, FKBP10, CNTD1, PHLPP2, C2CD2,
RP11-844P9.2, LASP1, SLAIN2, RPL6P27, C6orf62, RP11-598D12.4, ZNF777, SLC35A2, USP7, MPRIP, RP11-466H18.1, COL5A3, ARMCX2, ANKHD1-EIF4EBP3, RAD21L1, CPT1A, RPS4XP3, NFIX, DDOST, FLNA, CREB3L1, KCTD1, CUL1, NACC1, MAML2,
RP11-521C10.1, MKRN6P, SUPT6H, AC096582.9, TFCP2, CLCF1, KDELR2, WDR88, UBN1, NLN, MAVS, NDEL1, CNOT4, LDB2, BBOF1, POM121, PRDM4, USP13, PDIA3, EPS8, PSMD5, TLN1, ZBTB21, AC072061.2, IKZF4,
LRP5, GAPDHP32, GPATCH8, MYOF, SCUBE3, WDFY1, MED14, POM121B, CANX, MMP24OS, GIT2, AXIN2, ITGB7, RP11-766H1.1, RP11-973N13.2, CTCF, ASXL2, CDR2, TJP1, TMEM131, CLIC4, AC011290.5, SSR1, PPP1R9B, SACK1C
